Organism: Homo sapiens
Source: Gene Ontology annotations
Aspect: biological process
Evidence codes: IMP mutant phenotype; ISS sequence or structural similarity

Genes annotated directly (4):
- TP53 (tumor protein p53): involved in, IMP PMID:19951988
- WNT16 (Wnt family member 16): involved in, IMP PMID:19951988
- BMAL1 (basic helix-loop-helix ARNT like 1): involved in, ISS
- PLA2R1 (phospholipase A2 receptor 1): involved in, IMP PMID:19197340

GO term: oxidative stress-induced premature senescence
A cellular senescence process associated with the dismantling of a cell as a response to oxidative stress, e.g. high levels of reactive oxygen species, such as superoxide anions, hydrogen peroxide, and hydroxyl radicals.
Identifier: GO:0090403
Parent terms: is a stress-induced premature senescence; part of cellular response to oxidative stress
